Organism: Drosophila melanogaster
Source: Gene Ontology annotations
Aspect: biological process
Evidence codes: IDA direct assay; TAS traceable author statement

Genes annotated directly (2):
- hh (hedgehog): involved in, TAS PMID:12814944
- Hmgcr (HMG Coenzyme A reductase): involved in, TAS PMID:12814944; TAS PMID:15196560; IDA PMID:19389345; TAS PMID:9637912

GO term: germ cell attraction
The directed movement of a germ cell from their site of production to the gonad, through the attraction of cells towards their target.
Identifier: GO:0035232
Parent terms: is a positive chemotaxis; is a cell chemotaxis; part of primordial germ cell migration
